Organism: Drosophila melanogaster
Source: Gene Ontology annotations
Aspect: biological process
Evidence codes: IBA biological aspect of ancestor; IDA direct assay; IEA electronic annotation; IGI genetic interaction; IMP mutant phenotype; ISS sequence or structural similarity

Genes annotated directly (8):
- AkhR (Adipokinetic hormone receptor): involved in, IMP PMID:17488184
- bmm (brummer): involved in, IMP PMID:17488184; IEA
- fh (frataxin): involved in, IMP PMID:20460268
- GLaz (Glial Lazarillo): involved in, IGI with fh PMID:20460268
- Hnf4 (Hepatocyte nuclear factor 4): involved in, IDA PMID:19254568
- Lip3 (Lipase 3): involved in, IDA PMID:31403166; IEA
- Lip4 (Lipase 4): involved in, ISS; IEA
- Mitf (mitf): involved in, IMP PMID:26761346

Genes annotated directly: involved in, IEA (21):
- CG10747 (uncharacterized protein)
- CG11619 (uncharacterized protein)
- CG14507 (uncharacterized protein)
- CG18301 (uncharacterized protein)
- CG2772 (uncharacterized protein)
- CG2818 (uncharacterized protein)
- CG31089 (uncharacterized protein)
- CG31091 (uncharacterized protein)
- CG31871 (uncharacterized protein)
- CG3635 (uncharacterized protein)
- CG3942 (uncharacterized protein)
- CG8093 (uncharacterized protein)
- dob (doppelganger von brummer)
- GXIVsPLA2 (GXIVsPLA2)
- Hsl (Hormone-sensitive lipase)
- iPLA2-VIA (calcium-independent phospholipase A2 VIA)
- mag (magro)
- norpA (no receptor potential A)
- PLCXD (Phosphatidylinositol-specific phospholipase C X domain containing)
- sl (small wing)
- sws (swiss cheese)

Genes annotated directly: involved in, IBA (13):
- CG18641 (uncharacterized protein)
- CG10163 (uncharacterized protein)
- sxe2 (sex-specific enzyme 2)
- Yp1 (Yolk protein 1)
- CG6431 (uncharacterized protein)
- CG10116 (uncharacterized protein)
- CG34448 (uncharacterized protein)
- CG17292 (uncharacterized protein)
- CG13562 (uncharacterized protein)
- CG14034 (uncharacterized protein)
- Yp3 (Yolk protein 3)
- Yp2 (Yolk protein 2)
- CG18258 (uncharacterized protein)

Genes annotated directly: involved in, ISS; IBA (20):
CG6472, CG7367, CG6277, CG17192, CG6295, CG5966, CG13282, CG6296, CG4267, CG17191, CG5162, CG1986, CG10357, CG6283, CG6847, CG4582, CG6271, CG34447, CG5665, CG6675

Further genes annotated to more specific terms (85):
Mtpalpha, Gba1a, CPT2, CG17597, CG9577, CG5191, Hydr1, CG4860, ACOX1, CROT, CG4598, CG9547, CG4594, Cyp12d1-d, CG3376, nSMase, Echs1, Jheh2, CG15111, Etfb, CG1309, CG11601, T3dh, Sply, Mfe2,
CG17544, wal, ninaB, CG8778, CG7910, CG8839, Jheh1, CG6149, CG3699, CG4586, Hydr2, inaE, CG3625, Pex10, Cyp18a1, CG15533, Fitm, Jheh3, CG15534, CDase, Amacr, CG18135, CG7900, Gba1b, bwa,
Arc42, Dci, Hacl, CG8888, Jhe, CG5112, CRAT, Lpin, CG6962, SCOT, Mtpbeta, Acadvl, Etf-QO, ScpX, Acat1, pdgy, Abcd1, CG5265, Pex16, CG3961, Egm, CG9394, Abcd3, CG7997, Acox57D-p,
whd, CG5731, Acox3, yip2, lama, Pld, CG4592, Mcad, Acox57D-d, CG33090

GO term: lipid catabolic process
The chemical reactions and pathways resulting in the breakdown of lipids, compounds soluble in an organic solvent but not, or sparingly, in an aqueous solvent.
Identifier: GO:0016042
Synonyms: lipid breakdown; lipid catabolism; lipid degradation; lipolysis
Parent terms: is a lipid metabolic process; is a catabolic process
Child terms with annotated genes: steroid catabolic process (2); isoprenoid catabolic process (5); fatty acid catabolic process (53); phospholipid catabolic process (14); glycolipid catabolic process (5); sphingolipid catabolic process (12); glycerolipid catabolic process (14); fatty acid derivative catabolic process (5)
